GO term: regulation of satellite cell activation involved in skeletal muscle regeneration
Species: Rattus norvegicus
Database: Gene Ontology annotations
Description: Any process that modulates the frequency, rate or extent of satellite cell activation. The satellite cell activation is the process that initiates satellite cell division by causing it to move from quiescence to the G1 stage of the cell cycle. The cell swells and there are a number of other small changes. The cells then start to divide. Following cell division the cells will differentiate.
Identifier: GO:0014717
Parent terms: is a regulation of skeletal muscle tissue regeneration; is a regulation of cell activation
Regulates: regulates satellite cell activation involved in skeletal muscle regeneration
Child terms with annotated genes: positive regulation of satellite cell activation involved in skeletal muscle regeneration (2)
Aspect: biological process
Evidence codes: ISO sequence orthology

Genes annotated directly (1):
- Gjd4 (gap junction protein, delta 4): acts upstream of or within, ISO

Further genes annotated to more specific terms (2):
- Capn3 (calpain 3)
- Sox15 (SRY-box transcription factor 15)
